Organism: Mus musculus
Source: miEAA, NPInter mature

microRNAs (1):
mmu-miR-325-3p

microRNA set: NONMMUG005133
